# EIF3B

Organism: Homo sapiens
Source: Harmonizome dataset Pathway Commons Protein-Protein Interactions
Set type: interacting protein
Association: protein-protein associations from low-throughput or high-throughput protein-protein interaction data
Measurement: association by data aggregation

eukaryotic translation initiation factor 3, subunit B.  (NCBI Entrez Gene Database, 8662)

Genes (1949):
PYCR2, MAP7, UBE2M, XRCC1, FAM120A, RFC2, STK24, GALE, PPIH, GSN, RPL19, LIG3, SDF4, TIMM13, ZNF687, SIK3, UFL1, GP1BB, RPL18A, MCL1, KRT16, SLC25A13, LSM1, LYPLA1, PLEC,
NSF, CHUK, MRPL40, GNAO1, DDRGK1, THAP1, PCBP2, SRSF7, NDC80, TCP1, PHB1, BUD31, TUBB3, POLE3, SLC25A22, HARS2, EIF3F, UBA5, MRPS6, IQGAP1, AARS1, KIF5B, HAX1, POP4, TNFAIP2,
SYK, CKAP4, SRRM1, FKBP4, RPL7A, MCM4, TOMM70, HSP90B1, MRPS28, PES1, SLC25A12, LSM3, GSK3A, EIF3M, PSMA4, LZTR1, ACTR3, U2AF2, KIF5C, MRPS9, XRCC5, BYSL, CSTF3, PFDN2, ATP1A2,
ACTN3, FAU, CSTF1, PYCR3, ANAPC1, DARS2, SNRNP70, STK3, ERBB2, CD4, TWF1, HSPG2, HNRNPH3, MTREX, CCT4, GTPBP4, POLR2D, TRMT61A, CHMP2A, LRRC59, POLR2I, USP24, HNRNPD, CDC16, HSPH1,
RPS6KA4, APOE, ZC3HC1, BRD8, ABCD1, PPP6C, AIMP2, OLA1, LUC7L, RPS15A, HNRNPF, KIF5A, NUP155, NSRP1, RPS3, PEG10, DOCK8, DAP3, KCNAB1, SREK1, CCT7, TUBB4A, MRPS18C, EHD4, SETX,
SF1, MED12L, CNBP, HIP1, HSPD1, RTCA, PSMC2, STAT5B, TMED10, ARHGEF7, SLC25A4, GCDH, PCCB, RBBP7, POLR3D, PRPS2, MYL12A, RPL35A, PABPN1, CDC5L, RRBP1, TIMM23, RBM10, SLC25A1, BRD2,
CRYBG1, CCDC59, TTN, SLC3A2, CAT, CELF1, CNP, ASCC2, PRPF3, DRG1, LDHA, DCAF7, ALDH1L2, RPS13, SNW1, G3BP2, ITGB2, KIDINS220, GPKOW, PFKL, NFKB2, RBM4, POLR2A, TSR1, FXR1,
GTF3C5, S100A9, ATP5F1D, EHHADH, AP2M1, HNRNPAB, FERMT1, MAPK8, KRT73, DARS1, HSPB1, TUBB1, SND1, ARPC4, CARD9, BCLAF1, EEF2, HUWE1, PIK3R4, RPL3, TRIM29, SIPA1, FLNC, ZWILCH, XAB2,
SYNE1, SEC31B, API5, PGK1, ACTB, MAP3K11, WDR36, DDX54, CSDE1, HDAC2, ERCC1, IARS1, BCAS2, PPP1CC, GTF3C6, UTP3, RBM26, RAVER1, NEK9, CSE1L, IDH1, RPF2, UBE2S, RPTOR, CHD8,
WDR5, SF3B1, LPCAT1, TUBB6, APRT, PPIA, CLPB, OGDH, UBE2NL, PAK4, GULP1, ANXA6, CLTB, NAA38, TRAPPC3, CDC37, EML4, SEC31A, CRKL, MYL12B, CAMK2G, AFDN, RPL37A, GNAL, ATAD3A,
DNAJA2, CPT1A, PDCD6, TRMT2A, ATP5MF, ITGA5, EIF3K, FLOT2, ERGIC3, AP1G1, SACK1H, PSMD9, FHOD1, RNH1, MYO1E, ARF1, CAPN2, GNAT3, SMC3, RANBP1, TUBG1, ATP6V1B2, CHD3, NUDT16, UTP18,
GAPDH, WDR77, CDKN2AIP, EIF6, ELMO2, MTA3, POLE, SUN2, IMMT, TRAP1, SHMT2, CAMK2D, TIMMDC1, GCA, RFX1, TFG, RIF1, NUCLEOLIN, CCT8, STIP1, AURKA, EIF2B4, ADD3, KRT17, DNM1,
STX4, PRKACB, EEF1D, PSMD2, PRKAA1, PAN2, BAG2, POLR3C, NPM1, ABCF1, SLC25A19, SPEN, PLRG1, FOXC1, KIF2A, PRKAG2, MAD1L1, STAT1, MED12, ATP2B3, ZFP91, PTK2B, FBXO22, CPSF7, SRSF6,
PRKAB2, SEPTIN7, RRM1, IPO9, GALK1, MSH6, ATG7, LYPLAL1, FLNA, BRD7, ACTN1, ATP1A4, ABCD3, PRKAA2, CLIC5, PCNT, HACD3, EIF3I, TSLIG3B, TIA1, THUMPD1, GSK3B, TTLL12, EIF4B, HNRNPUL2,
YARS2, RBM17, NCSTN, SF3B2, PPM1D, DEK, ATP5F1C, KHDRBS1, GPATCH2, SMAP2, RPN2, RPS17, PSMC4, RBM39, EPS15L1, TJP1, ZCCHC3, EIF4G2, HAGHL, IDH2, TNK2, RAB5C, PDCD10, RSU1, IGF2BP2,
HRNR, CDK11A, TSN, EIF4A1, RAD50, FAF1, HNRNPUL1, ATP1A3, RAC1, ATL3, DDX3Y, MACF1, POLR2H, ANAPC7, MAP1S, POLR3A, ITSN2, SNRPB, CAND1, RFX5, NELFE, NAT10, TIMM50, RNF32-DT, PIGK,
PSMD12, VPS33B, PCCA, HEATR1, H2AC1, DDX23, SRSF2, JUP, AHNAK, ACTG1, BUB1, RNF130, XRCC4, TUFM, EFTUD2, DHCR24, MRM1, SLC25A6, SAFB2, RAD18, UBL5, YAF2, EIF4A3, ACTR2, YBX1,
RIOK2, PPP2R2A, SF3A2, GTPBP1, AGFG1, RPS28, RPL24, BMP2K, LMO7, PTCD3, SMARCC1, XPOT, EEA1, MPP2, WDR33, DAB2, RING1, CAMKK2, ITGB4, MARS1, MSN, SAP18, PSMD7, SRM, QARS,
PSMD1, CCT2, RPS24, DHX15, BCR, PSMB1, VDAC2, ACOT13, MICOS13, POLR1A, DPM1, ZC3HAV1, LDHB, GTF2B, ST13, SMARCC2, DDX39A, TOP2A, PICALM, SLC25A11, POLR1C, ALMS1, SNRPD3, THRAP3, CLGN,
FUS, RPL27A, RANGAP1, VDAC3, ATP5PD, DNAJB5, GEMIN4, GFPT1, BLVRB, DCD, FGFBP1, MLF2, MGME1, DSC1, ANKHD1, COLGALT1, PSMG2, CSNK2B, NCAPG, SNAP23, CARS1, COXFA4, OGDHL, FBXO6, TARS2,
LAGE3, DBR1, TBK1, EZR, PRKDC, MRPS7, GTPBP10, TNPO2, PFKP, VCAM1, PPP2R5C, HNRNPDL, MET, STUB1, RPL13A, IFI16, SERPINB8, DDX1, ATXN2L, CLK3, MRPS31, LMAN2, RPL18, MRPL13, CHI3L1,
CELF2, TP53, HNRNPA3, GART, MYH10, TOR1AIP2, EIF3G, PUM1, RAP2B, HSP90AB4P, PSMC3, MAP1B, NUMA1, LRWD1, DYNC1LI1, LARP4, ITPK1, EIF4G1, PSMD6, SENP3, NOP58, AK2, RPL27, PRKAB1, MAP2K4,
DNM2, SHROOM3, DDX41, ATP1A1, ESF1, LMNA, POLE4, TKT, MYO18A, ATP5MK, RPL30, NUF2, MCM6, SLTM, HMGA1, ERLIN2, ANLN, SEH1L, CSNK1A1L, GEMIN6, TUBB, PDPK1, ADNP, PSTPIP2, TUBA1A,
DDX5, PCGF3, ACAT1, CDK9, CBR3, PPP1R10, TRPS1, TLN1, ILKAP, BAG6, ECT2, CORO7, ACLY, LCP1, ERCC6L, AKAP1, PSMB2, PFKM, HLTF, FEN1, MTA2, EIF2A, KCNAB2, RPP30, TSLIG3A,
HAUS7, ARHGAP4, MRPS12, ZCCHC8, ZC3H11A, CSNK1A1, UMPS, RPLP1, EIF4G3, SFXN3, NCBP1, SRP14, HNRNPU, DYNC1I2, TUBGCP2, LSM2, FASTKD2, ALDH1B1, LETM1, RPL21, SCAMP3, MARK3, PSMA5, SRSF5, KIF2C,
KNL1, CAPG, TPP1, STON2, AGL, GOLGA1, DHRS2, TANC2, MYL4, EIF2S2, HTATSF1, UBE2L3, ANXA7, KHSRP, SNU13, RAB7A, CPNE7, MPG, FOXK2, DIMT1, VAPA, ATP5F1B, NDUFA5, ARPC3, SFI1,
TANK, ILF2, IRS4, RPL10A, KIF11, TRIM25, RAB11B, TCOF1, PCGF5, ITGB1, PLS1, YES1, ARF6, EPRS1, NIBAN1, RAB1B, CPSF2, LARP1B, RACK1, TUBB2B, AP3B1, YWHAZ, HIRIP3, DDB1, CDC73,
CCT6A, RBBP4, EEF1B2, NDUFA8, RAMAC, DPYSL2, PNN, RPL36A, PPIL4, SFPQ, PRPF19, AZI2, TYMS, GNA13, PUM2, LRRC8C, G6PD, KRT18, POLDIP3, EIF4A2, ATP5PO, UBA7, PIP4K2C, CCDC85C, RPL4,
ROCK2, GRWD1, UBR5, HSPA4, RPS8, PDCD6IP, NAP1L1, STAB1, ACO2, TFPI, TFAM, PPA2, TBL1XR1, NCOR1, GAK, HSPBP1, DDX3X, ARFGEF2, MRPL12, PTGES3, PRPF8, ITGAV, RPA1, GSDME, DDX20,
ATP2B2, TUBA1B, NDUFV2, ANAPC2, METTL1, MRPS34, RPN1, MRPS14, AP2A2, DDR1, VPS26A, EXOC4, AFG3L2, SEC63, HSPA12A, RPS18, DEPDC7, STOM, RPL14, TUBB4B, SNRPC, PSMB5, ANXA1, NOP53, ERP44,
KPNB1, NECAP2, BEND3, SEPTIN2, PUF60, RPS23, SUPT4H1, SLIRP, POLR2E, RPL28, CAD, RACGAP1, UNC45A, ASAH1, COL8A1, ATP2B4, SCAF11, PLOD3, XRCC6, RTRAF, PGRMC1, DDX18, ASF1B, TBC1D15, HADHB,
RIMBP2, STK4, NIPBL, CNN2, GTF3C3, IGF2BP3, DIS3, GOLGA2, MDN1, EED, PELP1, TNIK, ELP1, CHERP, MAPK14, HBS1L, CAPRIN1, ATP2A2, RPL10, CYRIA, SNRPE, CNOT12, CCAR1, MAP4, HARS1,
SPTBN1, ERLIN1, RPS12, SUMO2, ARK2N, RBM7, EPS15, HSP90AA2P, AAK1, CTTN, SEC22B, DHX8, MDH2, HMGB1, MYL6, CYRIB, LIMD1, ESYT2, ALYREF, RBM22, MAT2A, ALDH3A2, CTNND1, PABPC4, NOMO1,
RCN1, GMPS, ATP6V1H, NIPSNAP1, KRT1, LARP4B, UQCRC2, RAB35, CCDC88C, DHX38, DHX30, AGRN, HNRNPH2, RPS25, NUFIP2, MRPL43, NQO2, PARP1, ZW10, AKAP8L, NRG1, RRS1, TFB2M, HADHA, EIF3D,
CPNE1, PABPC1, PPL, OSBPL3, SMURF2, PI4KA, PIK3C3, RPL8, DAZAP1, FLNB, OSBPL8, HIP1R, PDIA6, IPO5, MSH2, PSME3, CWF19L1, NIBAN2, VCL, UTP14A, RBMX, SNRPA, GCN1, MAPK1, TADA2A,
CALR, SOX15, DNAJC13, HMGB2, TUBGCP4, AFG2A, RPS10, MACROD1, KMT2A, XPO1, SCFD2, GRB7, GRPEL1, FOXK1, MSI2, NCAPH, PRR4, USP7, RPS3A, S100A7, LGALS3BP, VIM, DLST, ZRANB2, COPG1,
DDX19A, RPS27L, ZC3H4, FDFT1, CIRBP, KRT4, RPL32, RPS7, H1-2, STRAP, MAPRE1, ACTN2, SEC16A, CTNNA1, PSMD11, LMNB1, PSPC1, POLR2B, ESD, MAGED1, IGF2BP1, TGM3, RTCB, GNB1L, HSP90AB1,
UBE2N, PDCD5, TRIM28, RAD21, SSRP1, CARD10, HAT1, XPO4, TOMM22, AIFM1, RPS19, ANP32B, RAB10, ACOX1, HDLBP, ATP6V1A, CD81, SDC2, EEF1G, CAVIN1, NAPA, SPTLC1, WDR18, ANXA2, RCN2,
H1-1, RPLP0, PSMC1, BECN1, DDX42, UBB, SF3B4, EEF1A1, KRT80, RECQL, HEXIM1, GLUD1, PTPRA, EXOSC6, IGF2R, NOP14, TUBA4A, GPC4, VPS33A, PLS3, KRT2, PRKCSH, PHGDH, SLC25A10, MRPS16,
ZBTB7C, UCHL5, PLOD1, HNRNPK, HKDC1, GNB1, RHBDD2, MRPL11, NOP16, ARRB1, RPS20, IPO8, MPP1, KRT6A, DTYMK, DNM1L, COMT, SRRT, TMED9, CORO1B, GDI2, TGFBRAP1, SLC1A3, SSBP1, IKBKE,
RPSA, CDIPT, NOLC1, RPA2, DNAJB6, FMR1, CDK1, KRT5, HDAC6, ZNF787, NDUFS1, DSG1, ATP2B1, H1-10, BRD4, HP1BP3, NRP1, ORC2, VPS36, ACACA, KIF4A, NRDC, EXOC7, RPS11, PRKACA,
HNRNPLL, NCAPD2, CACYBP, SYNCRIP, CHEK1, DDX19B, YARS1, UBN1, USP15, LSM12, PTBP2, MARCKS, NME2, NUSAP1, HNRNPH1, RNF2, MYH9, NDUFA2, PEG3, LANCL1, STAT2, DDX6, ZFR, G3BP1, HSPA1B,
MCM3, CALCOCO2, SRP54, ASF1A, SH3BP1, LRRC40, APOBEC3C, TP53BP1, USP3, TIAL1, UBA1, CDK2AP1, GFPT2, MRPS11, UBC, HNRNPA2B1, RCOR1, FIP1L1, CEPT1, PSMD3, EHD1, EXOSC10, SRI, PDHA1, COPG2,
CCT5, SSB, HSPA8, INTS6, EIF3H, BROX, NELFB, RPL35, SMC4, PPIG, RARS2, ARF5, PRDX6, PKN2, PRKCD, AP1B1, PCM1, NONO, SRP9, S100A8, POLR2C, CLPX, HNRNPC, GNAI3, VASP,
HELLS, SDF2L1, PRPF31, OPLAH, ZNF326, DHX36, RPS6KA1, RPS26, FARSB, ACTBL2, MASP1, RPS15, GARS1, PNPLA6, SGPL1, GTF3C2, SIK2, TOX4, GYS1, EXOSC5, PRPF4, ELOC, WRNIP1, EIF4E, STXBP3,
RFC3, HNRNPL, EML3, DDX50, CNOT1, PAFAH1B3, TUBAL3, RPP38, LUC7L2, DDX46, NKX1-1, KCTD12, SNRNP40, NFAT5, CAPZA1, MAD2L1, ABCF3, POLR3E, COPB1, SPTAN1, CBX3, HNF4A, XPO7, ACTN4, ERAL1,
PDIA4, LGALS1, SRSF3, MME, SERPINB12, IGSF8, RNF17, CDC23, YLPM1, PUS7, PPP6R3, STK10, TRRAP, HNRNPA1, CPSF3, GATAD2A, EXOC2, POLD3, DSP, CFAP410, ALDH2, TAF5L, DHCR7, SRRM2, COPA,
GVINP1, APOB, HDAC1, DDX55, RASAL3, GNAI2, AGPAT5, SEPTIN11, TBKBP1, UBAP2L, CORO1C, ALAD, VARS1, RALY, NDUFS3, STAU1, SCCPDH, CKAP5, NIP7, PELO, DOCK5, CCT3, PBXIP1, MYO15B, LYPLA2,
BUB3, RPL17, KRT10, PDAP1, C19orf53, H2BC7, KPNA2, HPSE, YEATS4, MYBBP1A, GOLGB1, RPL29, DNAJC10, EPS8L2, SMC2, PSMD13, CLTC, HEBP1, MAGED2, WDR6, MED1, RFC4, LAMB2, GTF2I, UBA52,
EXOC5, TNK1, KANK2, MTOR, DDX27, HSPA5, RPS6KA6, POLR1G, BABAM2, ARCN1, RAN, SQOR, PNP, SNRPF, RNF111, SLC1A5, MRE11, PURB, DYNC1H1, SRSF4, ELF1, ENAH, BTAF1, PA2G4, PSMA3,
HEATR3, SUPT5H, COPS5, YWHAE, FAF2, TOE1, CLASP1, AGBL1, ASNS, ARHGEF1, RPS6KA3, SEC61A1, TDRD5, RUBCNL, PPT1, MVP, TJP2, OXSR1, NXF1, RBM14, PIP4K2A, CSNK2A2, BID, RPS6KA2, NOC3L,
SSR3, MTDH, VPS18, CDK3, CCNT1, NKAP, RBM3, RPS6KB2, SEC23A, IDS, EIF2S1, CPSF1, SNRPB2, EIF3J, FERMT3, MTHFD2, FSCN1, KRT6B, HNRNPA0, FKBP8, PPID, LARS1, NUDC, NOP56, MTHFD1L,
SMCHD1, QKI, SRSF9, COIL, LRRC47, BZW1, SSUH2, SMARCD1, TGM2, MAP2K7, TPX2, RPS4X, CAMK1D, SSR4, CHLSN, USP39, U2SURP, NF1, SERBP1, CDC42, BOLA2, NUP188, PDLIM7, ATP2A1, SCRIB,
NUP205, ABCE1, PLK1, ERH, ABT1, PSMB4, HBG1, POLD2, RPL36, H2AZ2, H1-5, MYO1F, LRP1, RPS6KB1, PPP2R5E, NCKAP1L, S100A11, YWHAG, FBL, ARL2, PAFAH1B2, KRT7, IKBKB, UVRAG, PARP4,
H2BC12L, COPB2, HSPA9, CDK4, PRKCB, ZMPSTE24, SAR1B, ETV6, SAR1A, ZYX, CYCS, ARG1, ALG1, LRRC1, BUB1B, BSG, PTPN11, CCNL2, KRT13, ATP5PB, EIF4E2, PSMC6, PRKCI, AUH, RFC5,
IDI1, EIF4H, RPS14, EIF2D, LPCAT2, TPM3, CDC27, RAP1B, NKAPD1, NCAPD3, ATP4A, KRT9, STXBP2, SUMO1, MRPS27, RUVBL1, ARAP1, CSNK2A1, PTBP3, AP2S1, GNAS, WASHC5, DCTN2, ADGRB1, YTHDF2,
DDX56, EHMT1, XRN2, CCNB1, RAE1, EXOSC4, ETF1, GPS2, TRMT1L, SLC25A3, IK, ATAD3C, LUC7L3, RPL5, KANSL1, EIF3C, PPFIA1, GNA12, EIF5B, RPL13, CLIC2, KIF21A, PNO1, EIF2S3, CTPS2,
TK1, EPPK1, RPL26, HMGB3, ADRM1, P4HA2, OSGEP, HK2, CUL1, CHTF18, NOC4L, RBM19, CYB5R3, RCC1, DDX39B, ACOT8, TAF15, PHF3, LASP1, DNAJA4, MCM5, MTA1, NFU1, EFCAB14, GSTK1,
LIMS1, UPF2, NAA15, ORC3, SPR, GNL3, ATP2A3, VDAC1, CANX, FAR1, ANP32A, UPF1, EIF3A, PCBP1, BAZ1A, TUBB8, POP1, ADK, GTF2E1, HERC2, SLC25A33, SNRNP200, HSP90AA4P, NOP9, MICU1,
VPS51, TNPO1, SUGT1, HNRNPR, SDHA, APEH, TECR, MELK, CTSH, AURKB, SEPTIN9, NBN, CWC15, MAIP1, LSG1, SMC1A, FANCD2, YWHAQ, CAP1, C1QBP, SUB1, GPRC5A, RBM27, SART3, RBM12,
SMARCAD1, MAGEE2, LAS1L, TRIP13, SMARCB1, RPL38, GSTP1, TRAFD1, SERPINH1, ATP5F1A, ILK, SNRPD2, NSUN2, EIF5, DLD, TALDO1, YBEY, CYFIP2, RPS6, FLG2, SURF4, TUBGCP3, SCAF8, CCDC86, ASCC3,
NUDT21, DNAH1, S100A10, TRMT112, DHX9, GRK3, PHF5A, H4C6, GRK2, LSM14A, SF3A3, GOLGA7, UBL4A, GUF1, PSMD4, NOA1, IKBIP, SEC13, EIF2AK2, HSPA4L, RPL26L1, PRRC2B, YWHAH, SART1, SRPRB,
SNAP29, GSTO1, RNPEP, PIP4K2B, HSPE1, KRT19, IPO4, SDAD1, DST, SLC39A7, ATXN10, SMARCA4, COL17A1, NSUN5, RBM15, RPS2, PFN1, FANCI, SF3A1, RNMT, AUTS2, PPP2CA, KRT78, ESYT1, DNM3,
MED16, RPL22, EPN1, RPL31, NOB1, UHRF1, DNAJB1, IMPDH2, H2BC11, MOGS, SHC1, CCNL1, RUBCN, ACTR1A, MED4, AKAP8, UBR4, NDUFA9, GANAB, RSL1D1, INTS8, RUVBL2, AIMP1, CHD1L, DHX16,
PLIN3, CDK11B, SNRPD1, BZW2, ARPC5, IL2RB, LRPPRC, PSMA7, PHB2, DYNC1LI2, RRP12, KRT8, SEC24C, SF3B5, KRT77, HYOU1, NUP93, RPS27, NARS1, TPR, TMPO, TSG101, TRUB1, AP2A1, RPS9,
MBD3, PKLR, SMN2, MPO, SCAP, MARK4, RXRB, ALDOA, ICAM1, NACC1, TARS1, EGFR, SET, ASPH, HECTD1, FLOT1, LRBA, SLC25A21, VPS35, ARID1A, SRSF11, RPL7, PKN1, HSPA6, NARS2,
SQSTM1, COPE, CDC42EP1, CNOT10, ZC3H18, KARS1, PCNA, YTHDF3, SARS1, RPL23, PGAM5, TMEM33, ACSM3, STT3A, DNAJB11, PSMB3, PTBP1, CSTF2, SMU1, RBM42, SNAPC4, AKR1C1, PSMC5, CUL4A, PUS1,
PSMA2, RPLP2, CLN6, FBRSL1, SF3B3, PIM1, PRMT1, HSD17B12, PSMG1, NUP107, SPATS2L, TFRC, ARHGEF2, MAP4K4, WDTC1, VPS28, UBE3C, HIRA, PUS7L, SLC25A24, KRT14, GAR1, SNX12, ALB, GTF3C1,
HIC2, SRSF1, HBZ, PARVA, LSM6, H1-4, SMARCA5, PDHB, GNB3, EDC4, RBM45, RBBP5, CDC20, FN1, PKP3, CNOT11, EEF1E1, FLII, ALDH18A1, PRMT5, DYNLL1, KDM1A, RRP1B, PPP1CA, TOP1,
AP2B1, CTPS1, PGD, CLINT1, PECR, ME2, THOC2, SCO2, EIF3L, PMVK, STK33, KLC1, FASN, PARVB, PPP2R1A, POLDIP2, SEC61B, PRPF6, PDLIM5, MRPS23, PRKCA, ELF2, TUBA1C, CTSD, U2AF1,
MRTO4, DMAP1, EPB41L1, IKBKG, XPO5, DIDO1, EMG1, RARS1, LSM7, HNRNPCL1, MATR3, MARK1, COASY, PAICS, STAG2, RPS16, IMP3, RPL23A, KRT31, SNX2, LYZ, PRRC2C, RPS21, PPP1CB, KDELR2,
CFL1, NXN, HIGD1A, CHD4, LARP1, TMED2, PRP4K, POLD1, M6PR, LCK, NUP210, RPL11, DKC1, ILF3, DUS3L, HSP90AB2P, LENG9, ARAF, SUPT16H, ACOT9, SCYL1, THBS1, DLAT, FUBP1, MARK2,
USP10, KIFC1, RPL6, LIMA1, RPL15, RPS29, VCP, ATAD1, SAP30BP, SLC16A1, PRKAG1, PLAA, PSMD14, SLC7A5, UTRN, INTS1, ECPAS, RPL37, H1-3, FBRS, ACTL6A, ANXA11, MOV10, CYFIP1, DOHH,
EMD, KLB, OTULINL, BUD23, MTHFD1, SSR1, STAT3, RPL12, SLC2A1, AGK, ENO1, ACTG2, RANBP2, TXN, SIN3A, SCYL2, MRPS35, SRP68, PKM, ARFIP1, DDX17, TLN2, IQGAP2, PRCC, SRPK1,
NAPG, CPSF6, CLPP, KRT15, LIN7C, DDOST, TARDBP, CNOT3, TRIM21, TMOD3, DNAJA1, MRPS2, IFIH1, NIPSNAP2, ATIC, PPP2CB, ARGLU1, IPO7, NOP2, GEMIN5, ELAVL1, VAMP8, TTC9C, YWHAB, FLAD1,
SRPRA, EPB41L3, PTRH2, BRCA1, HSD17B4, EIF3E, RPS5, RYBP, PSMB6, DNAJC9, MRPS18B, SYMPK, DDX21, HNRNPM, NACA, OSBPL6, LONP1, INTS3, TMEM214, PRRC2A, DPY30, FER, BCAP31, MCM2, MRPL9,
ULK3, KTN1, FUBP3, SMARCE1, GLRX3, USO1, PRDX3, SRP72, TRMT6, RAF1, DNMT1, CLNS1A, DIAPH1, MTFMT, HDAC5, EPB41, NUAK1, SEC23B, VBP1, PRDX1, CUL4B, NMT1, MRPL48, PSMA6, ARHGEF12,
NHP2, ZC3H15, HSP90AA1, CAVIN3, RFC1, MLEC, DBN1, AHCY, ITGA4, EWSR1, SMURF1, LAD1, PABPC3, ZNRD2, CHCHD1, ZNF768, POLRMT, RCC2, DDX47, SNRPA1, TMEM109, MIF, ZNF638, CAPZB

Link: http://www.ncbi.nlm.nih.gov/gene/8662
